# extrinsic component of cytoplasmic side of plasma membrane

Organism: Homo sapiens
Source: Harmonizome dataset GO Cellular Component Annotations
Set type: cellular component
Association: gene-cellular component associations from curated gene annotations
Measurement: association by literature curation

The component of a plasma membrane consisting of gene products and protein complexes that are loosely bound to its cytoplasmic surface, but not integrated into the hydrophobic region. (Gene Ontology, GO_0031234)

Genes (59):
CYTH1 LCK DTNA IQGAP1 BTK CSK FARP1 SYK KCNAB2 TEC JAK2 PTK2B CNR2 JAK1 FERMT2 HCK S100A6 TXK YES1 ITK TYK2 BMX FRK FES KCNIP1
KCNAB1 SRC CYTH3 SNX18 ESYT2 ABL2 ZAP70 CYLD ERRFI1 SNX9 MATK TGM3 CDK16 TNK2 DLG4 PTK6 ABL1 FER CAV2 ESYT3 SNX5 SRMS TIAM1 FGR ALOX15
RACGAP1 KRAS JAK3 PTK2 FYN TNK1 LYN STYK1 BLK

Link: http://amigo.geneontology.org/amigo/term/GO:0031234
